L-glutamate transmembrane transport (GO:0015813)
Mus musculus, miEAA, GO Annotations indirect mature

microRNAs (90):
- mmu-miR-19b-3p
- mmu-miR-297b-5p
- mmu-miR-466m-5p
- mmu-miR-669i
- mmu-miR-466n-3p
- mmu-miR-713
- mmu-miR-129-1-3p
- mmu-miR-466e-3p
- mmu-miR-466j
- mmu-miR-199b-3p
- mmu-miR-669c-3p
- mmu-miR-297b-3p
- mmu-miR-181a-5p
- mmu-miR-488-3p
- mmu-miR-466l-5p
- mmu-let-7b-5p
- mmu-miR-344e-3p
- mmu-miR-297c-5p
- mmu-miR-760-5p
- mmu-miR-1306-5p
- mmu-miR-3100-3p
- mmu-miR-448-3p
- mmu-miR-466l-3p
- mmu-miR-199a-3p
- mmu-miR-140-5p
- mmu-miR-511-3p
- mmu-miR-466f
- mmu-miR-139-5p
- mmu-miR-466i-3p
- mmu-miR-466i-5p
- mmu-miR-362-3p
- mmu-miR-471-3p
- mmu-miR-17-5p
- mmu-miR-542-3p
- mmu-miR-467f
- mmu-miR-541-5p
- mmu-miR-3470a
- mmu-miR-466d-5p
- mmu-miR-340-5p
- mmu-miR-15a-5p
- mmu-miR-1199-5p
- mmu-miR-1188-5p
- mmu-miR-184-3p
- mmu-miR-301b-3p
- mmu-miR-466d-3p
- mmu-miR-331-3p
- mmu-miR-466o-3p
- mmu-miR-24-3p
- mmu-miR-1896
- mmu-miR-425-5p
- mmu-miR-669m-3p
- mmu-miR-669j
- mmu-miR-329-3p
- mmu-miR-124-3p
- mmu-miR-136-5p
- mmu-miR-26a-5p
- mmu-miR-466a-3p
- mmu-miR-350-3p
- mmu-miR-149-5p
- mmu-miR-202-5p
- mmu-miR-669m-5p
- mmu-miR-7b-5p
- mmu-miR-3085-3p
- mmu-miR-3064-5p
- mmu-miR-1264-3p
- mmu-miR-467g
- mmu-miR-466n-5p
- mmu-miR-466f-3p
- mmu-miR-129-5p
- mmu-miR-692
- mmu-miR-696
- mmu-miR-344d-3p
- mmu-miR-377-3p
- mmu-miR-466m-3p
- mmu-miR-335-3p
- mmu-miR-324-3p
- mmu-miR-129-2-3p
- mmu-miR-466q
- mmu-miR-547-3p
- mmu-miR-467b-5p
- mmu-miR-712-5p
- mmu-miR-342-3p
- mmu-miR-876-3p
- mmu-miR-1903
- mmu-miR-297a-5p
- mmu-miR-9-5p
- mmu-miR-466k
- mmu-miR-466h-5p
- mmu-miR-30e-5p
- mmu-miR-410-3p
